Organism: Saccharomyces cerevisiae S288C
Source: Gene Ontology annotations
Aspect: cellular component
Evidence codes: IBA biological aspect of ancestor; IEA electronic annotation; IPI physical interaction

Genes annotated directly (2):
- NFS1: part of, IPI with ISD11 PMID:24045011; IEA
- ISD11 (Isd11p): part of, IPI with NFS1 PMID:24045011; IBA

Further genes annotated to more specific terms (1):
ACP1

GO term: L-cysteine desulfurase complex
A protein complex capable of cysteine desulfurase activity decomposing L-cysteine to L-alanine and sulfur. It belongs to a ubiquitous family of pyridoxal 5-phosphate (PLP)-dependent enzymes.
Identifier: GO:1990221
Parent terms: is a sulfurtransferase complex
Child terms with annotated genes: mitochondrial [2Fe-2S] assembly complex (1)
